intermediate mesodermal cell differentiation
Macaca mulatta, Gene Ontology annotations

The process in which a relatively unspecialized cell acquires specialized features of an intermediate mesoderm cell.

Identifier: GO:0048392
Synonyms: intermediate mesoderm cell differentiation
Parent terms: is a mesodermal cell differentiation; part of intermediate mesoderm formation
Aspect: biological process
Evidence codes: IEA electronic annotation

Genes annotated directly (1):
- BMP4 (bone morphogenetic protein 4): involved in, IEA
